Disease: tendinitis
Species: Danio rerio
Database: Alliance of Genome Resources disease annotations
Description: Clinical syndrome describing overuse tendon injuries characterized by a combination of PAIN, diffuse or localized swelling, and impaired performance.
Identifier: DOID:971
Synonyms: tendinitides; Tendinopathies; Tendinopathy; Tendinoses; Tendinosis; Tendonitides
Parent terms: is a muscular disease; is a myositis; is a Tendon Injuries
Evidence codes: IEA electronic annotation

Associated genes (5):
- ccn2a (cellular communication network factor 2a): marker via orthology, IEA based on Ccn2 (Rno)
- fmoda (fibromodulin a): marker via orthology, IEA based on Fmod (Rno)
- fmodb (fibromodulin b): marker via orthology, IEA based on Fmod (Rno)
- lrp5 (low density lipoprotein receptor-related protein 5): marker via orthology, IEA based on Lrp5 (Rno)
- postna (periostin, osteoblast specific factor a): marker via orthology, IEA based on Postn (Rno)
